PMC5361605 F4
Homo sapiens, Enrichr library PFOCR Pathways 2023

Study: PMC5361605
Set type: genes read from a pathway figure of a published paper
Resource: https://pfocr.wikipathways.org/

Genes (13):
- APAF1 (apoptotic peptidase activating factor 1)
- BAD (BCL2 associated agonist of cell death)
- BAX (BCL2 associated X, apoptosis regulator)
- BCL2 (BCL2 apoptosis regulator)
- BIRC5 (baculoviral IAP repeat containing 5)
- CASP3 (caspase 3)
- CASP6 (caspase 6)
- CASP7 (caspase 7)
- CASP9 (caspase 9)
- CIAO2A (cytosolic iron-sulfur assembly component 2A)
- CYCS (cytochrome c, somatic)
- DIABLO (diablo IAP-binding mitochondrial protein)
- XIAP (X-linked inhibitor of apoptosis)
